MP:0005537 abnormal cerebral aqueduct morphology
Mus musculus, Enrichr library MGI Mammalian Phenotype 2017

Set type: genes associated with a phenotype

Genes (13):
- Nek1 (NIMA (never in mitosis gene a)-related expressed kinase 1)
- Uchl5 (ubiquitin carboxyl-terminal esterase L5)
- Npas3 (neuronal PAS domain protein 3)
- Mks1 (MKS transition zone complex subunit 1)
- Foxc1 (forkhead box C1)
- Rnd3 (Rho family GTPase 3)
- Myh10 (myosin, heavy polypeptide 10, non-muscle)
- Hydin (HYDIN, axonemal central pair apparatus protein)
- Dscam (DS cell adhesion molecule)
- L1cam (L1 cell adhesion molecule)
- Napa (N-ethylmaleimide sensitive fusion protein attachment protein alpha)
- Gli3 (GLI-Kruppel family member GLI3)
- Htt (huntingtin)
